# aggresome

Organism: Caenorhabditis elegans
Source: Gene Ontology annotations
Aspect: cellular component
Evidence codes: IBA biological aspect of ancestor

An inclusion body formed by dynein-dependent retrograde transport of an aggregated protein on microtubules.

Genes annotated directly: is active in, IBA (6):
- gldi-4 (ZZ-type domain-containing protein)
- sqst-1 (ZZ-type domain-containing protein)
- sqst-2 (ZZ-type domain-containing protein)
- sqst-3 (ZZ-type domain-containing protein)
- sqst-4 (ZZ-type domain-containing protein)
- sqst-5 (ZZ-type domain-containing protein)

Identifier: GO:0016235
Parent terms: is a inclusion body
